Organism: Homo sapiens
Source: singleCellBase
Tissue: Lung

Markers, PMID 31935371 (1):
PROX1

Cell type: Lymphocyte cells, Lung
Subtypes: Lymphocytes
Papers: An Integrated Gene Expression Landscape Profiling Approach to Identify Lung Tumor Endothelial cells Heterogeneity and Angiogenic Candidates
